# neurexin clustering involved in presynaptic membrane assembly

Organism: Mus musculus
Source: Gene Ontology annotations
Aspect: biological process
Evidence codes: IDA direct assay

The receptor clustering process involved in assembly of the presynaptic membrane in which neurexins are localized to distinct domains in the cell membrane. Neurexins are synaptic cell surface proteins which act as cell recognition molecules at nerve terminals.

Genes annotated directly (1):
- Nlgn1 (neuroligin 1): involved in, IDA PMID:12796785

Identifier: GO:0097115
Synonyms: presynaptic neurexin clustering
Parent terms: is a receptor clustering; part of presynaptic membrane assembly
